Gene set: PMC2717887__F2
Species: Homo sapiens
Database: Harmonizome dataset PFOCR Pathway Figure Associations 2023
Description: Clusterin as a critical signaling node (Pathway Figure Optical Character Recognition, )
Study: PMC2717887
Link: https://pfocr.wikipathways.org/figures/PMC2717887__F2.html
Set type: pathway

Genes (13):
APOA1 CLU CTNNB1 JUN JUND LEP LTBP4 MMP25 MYBL2 PON1 TGFBR2 VTN XRCC6
